Set: Metallophos
Species: Saccharomyces cerevisiae
Database: YeastEnrichr library Pfam Domains 2019
Set type: genes whose proteins contain a domain or belong to a family

Genes (19):
CDC1, CMP2, CNA1, DBR1, DCR2, GLC7, MRE11, PPG1, PPH21, PPH22, PPH3, PPN1, PPQ1, PPT1, PPZ1, PPZ2, SIA1, SIT4, TED1
